Organism: Rattus norvegicus
Source: miEAA, GO Annotations indirect mature

microRNAs (112):
rno-let-7a-5p, rno-let-7d-3p, rno-let-7d-5p, rno-let-7e-5p, rno-let-7i-5p, rno-miR-1-3p, rno-miR-101a-3p, rno-miR-103-3p, rno-miR-106b-5p, rno-miR-107-3p, rno-miR-10b-5p, rno-miR-124-3p, rno-miR-127-3p, rno-miR-128-3p, rno-miR-129-5p, rno-miR-132-3p, rno-miR-132-5p, rno-miR-133a-3p, rno-miR-133a-5p, rno-miR-133b-3p, rno-miR-133b-5p, rno-miR-134-5p, rno-miR-135a-5p, rno-miR-138-5p, rno-miR-139-5p,
rno-miR-140-5p, rno-miR-141-3p, rno-miR-143-3p, rno-miR-144-3p, rno-miR-145-5p, rno-miR-146a-5p, rno-miR-146b-5p, rno-miR-150-5p, rno-miR-15b-5p, rno-miR-16-5p, rno-miR-17-5p, rno-miR-181a-5p, rno-miR-181d-3p, rno-miR-182, rno-miR-187-3p, rno-miR-18a-5p, rno-miR-190a-5p, rno-miR-192-5p, rno-miR-195-5p, rno-miR-199a-5p, rno-miR-19b-3p, rno-miR-200a-3p, rno-miR-200b-3p, rno-miR-200c-3p, rno-miR-203a-3p,
rno-miR-206-3p, rno-miR-208b-3p, rno-miR-20a-5p, rno-miR-21-3p, rno-miR-21-5p, rno-miR-212-3p, rno-miR-214-3p, rno-miR-215, rno-miR-216a-5p, rno-miR-218a-5p, rno-miR-221-3p, rno-miR-222-3p, rno-miR-23b-5p, rno-miR-24-3p, rno-miR-25-3p, rno-miR-26a-5p, rno-miR-26b-5p, rno-miR-27a-3p, rno-miR-27a-5p, rno-miR-27b-3p, rno-miR-290, rno-miR-292-5p, rno-miR-29a-3p, rno-miR-29b-1-5p, rno-miR-29b-3p,
rno-miR-29c-3p, rno-miR-30a-5p, rno-miR-30b-5p, rno-miR-30c-1-3p, rno-miR-30c-5p, rno-miR-30e-5p, rno-miR-31a-5p, rno-miR-320-3p, rno-miR-322-5p, rno-miR-338-3p, rno-miR-34a-3p, rno-miR-34a-5p, rno-miR-350, rno-miR-351-3p, rno-miR-351-5p, rno-miR-363-3p, rno-miR-375-3p, rno-miR-378a-3p, rno-miR-378a-5p, rno-miR-383-5p, rno-miR-429, rno-miR-433-3p, rno-miR-434-3p, rno-miR-450a-5p, rno-miR-451-5p,
rno-miR-494-3p, rno-miR-499-5p, rno-miR-503-5p, rno-miR-542-3p, rno-miR-543-5p, rno-miR-7a-5p, rno-miR-7b, rno-miR-92b-3p, rno-miR-93-5p, rno-miR-96-5p, rno-miR-98-5p, rno-miR-9a-5p

microRNA set: nucleus (GO:0005634)
